Organism: Saccharomyces cerevisiae S288C
Source: Gene Ontology annotations
Aspect: biological process
Evidence codes: IBA biological aspect of ancestor; IGI genetic interaction; IMP mutant phenotype; IPI physical interaction; NAS non-traceable author statement

Genes annotated directly (24):
- SMB1 (mRNA splicing protein SMB1): involved in, NAS PMID:16618970
- PRP11 (spliceosome assembly protein PRP11): involved in, NAS PMID:16618970; IBA
- SMX3 (mRNA splicing protein SMX3): involved in, NAS PMID:16618970
- SMD3 (mRNA splicing protein SMD3): involved in, NAS PMID:16618970
- RDS3 (U2 snRNP complex subunit RDS3): involved in, NAS PMID:16618970
- IST3 (U2 snRNP complex subunit IST3): involved in, NAS PMID:16618970
- PRP21 (Prp21p): involved in, NAS PMID:16618970
- SMD2 (mRNA splicing protein SMD2): involved in, NAS PMID:16618970
- SMD1 (mRNA splicing protein SMD1): involved in, NAS PMID:16618970
- HSH49 (U2 snRNP complex subunit HSH49): involved in, NAS PMID:16618970
- BUD13 (Bud13p): involved in, NAS PMID:16618970
- RSE1 (U2 snRNP complex subunit RSE1): involved in, NAS PMID:16618970
- HSH155 (U2 snRNP complex subunit HSH155): involved in, NAS PMID:16618970
- PRP5 (DEAD-box RNA helicase PRP5): involved in, IMP PMID:41027713
- SUB2 (ATP-dependent RNA helicase SUB2): involved in, IMP PMID:41027713
- CUS2 (U2 snRNP complex subunit CUS2): involved in, NAS PMID:16618970; IMP PMID:17403781; IGI with PRP11 PMID:9710584; IPI with PRP11 PMID:9710584; 1 more
- SME1 (mRNA splicing protein SME1): involved in, NAS PMID:16618970
- PML1 (Pml1p): involved in, NAS PMID:16618970
- MSL1 (U2 snRNP complex subunit MSL1): involved in, NAS PMID:16618970
- PRP9 (SF3a splicing factor complex subunit PRP9): involved in, NAS PMID:16618970
- LEA1 (U2 snRNP complex subunit LEA1): involved in, NAS PMID:16618970
- CUS1 (U2 snRNP complex subunit CUS1): involved in, NAS PMID:16618970
- SMX2 (mRNA splicing protein SMX2): involved in, NAS PMID:16618970
- YSF3 (U2 snRNP complex subunit YSF3): involved in, NAS PMID:16618970

Complexes and other annotated entities (1):
- U2 small nuclear ribonucleoprotein complex: involved in, NAS PMID:16618970

GO term: U2-type prespliceosome assembly
The aggregation, arrangement and bonding together of a set of components to form an U2-type prespliceosome.
Identifier: GO:1903241
Synonyms: major prespliceosome assembly; major prespliceosome formation; U2-type prespliceosome formation
Parent terms: is a spliceosomal complex assembly
